GO term: calcium-activated potassium channel activity
Species: Gallus gallus
Database: Gene Ontology annotations
Description: Enables the transmembrane transfer of a potassium cation by a channel that opens when a calcium cation has been bound by the channel complex or one of its constituent parts.
Identifier: GO:0015269
Parent terms: is a calcium-activated cation channel activity; is a potassium channel activity
Child terms with annotated genes: small conductance calcium-activated potassium channel activity (3); large conductance calcium-activated potassium channel activity (1)
Aspect: molecular function
Evidence codes: IBA biological aspect of ancestor; IDA direct assay; IEA electronic annotation

Genes annotated directly (2):
- KCNMA1 (potassium calcium-activated channel subfamily M alpha 1): enables, IDA PMID:9178544; IDA PMID:9390519; IDA PMID:9880252; IEA
- PKD2L1 (polycystin 2 like 1, transient receptor potential cation channel): enables, IBA; IEA

Genes annotated directly: enables, IEA (7):
- KCNK18 (potassium two pore domain channel subfamily K member 18)
- KCNMB1 (potassium calcium-activated channel subfamily M regulatory beta subunit 1)
- KCNMB2 (potassium calcium-activated channel subfamily M regulatory beta subunit 2)
- KCNMB4 (potassium calcium-activated channel subfamily M regulatory beta subunit 4)
- KCNN1 (potassium calcium-activated channel subfamily N member 1)
- KCNN2 (potassium calcium-activated channel subfamily N member 2)
- KCNN3 (potassium calcium-activated channel subfamily N member 3)
